proton-transporting ATPase activity, rotational mechanism
Homo sapiens, Gene Ontology annotations

Enables the transfer of protons from one side of a membrane to the other by a rotational mechanism according to the reaction: ATP + H2O + 4 H+(in) => ADP + phosphate + 5 H+(out).

Identifier: GO:0046961
Synonyms: hydrogen ion transporting ATPase activity, rotational mechanism
Parent terms: is a proton transmembrane transporter activity; is a ATPase-coupled monoatomic cation transmembrane transporter activity; is a ATPase activity, coupled to transmembrane movement of ions, rotational mechanism
Aspect: molecular function
Evidence codes: IBA biological aspect of ancestor; IEA electronic annotation; IGI genetic interaction; IMP mutant phenotype; ISS sequence or structural similarity; NAS non-traceable author statement; TAS traceable author statement

Genes annotated directly (13):
- ATP5F1B (ATP synthase F1 subunit beta): enables, IMP PMID:17510399
- ATP6V1E1 (ATPase H+ transporting V1 subunit E1): enables, IEA; IBA
- ATP6V1C2 (ATPase H+ transporting V1 subunit C2): enables, IEA; IBA
- ATP6V0C (ATPase H+ transporting V0 subunit c): enables, TAS PMID:1709739; IEA
- TCIRG1 (T cell immune regulator 1, ATPase H+ transporting V0 subunit a3): contributes to, IBA | enables, TAS PMID:8579597; IEA
- ATP6V1A (ATPase H+ transporting V1 subunit A): contributes to, IBA | enables, IEA; ISS
- ATP6V0E1 (ATPase H+ transporting V0 subunit e1): enables, IGI with UniProtKB:Q3E7B6 PMID:17350184; TAS PMID:9556572; IEA
- ATP6V0E2 (ATPase H+ transporting V0 subunit e2): contributes to, IBA | enables, IGI with UniProtKB:Q3E7B6 PMID:17350184; IEA
- ATP6V0D1 (ATPase H+ transporting V0 subunit d1): contributes to, IBA; IEA | enables, IEA
- ATP6V1B2 (ATPase H+ transporting V1 subunit B2): enables, TAS PMID:2145275; IEA
- ATP6V0B (ATPase H+ transporting V0 subunit b): enables, TAS PMID:9653649; IEA
- ATP6V1C1 (ATPase H+ transporting V1 subunit C1): enables, TAS PMID:8250920; IEA; IBA
- ATP6V1E2 (ATPase H+ transporting V1 subunit E2): enables, IEA; IBA

Genes annotated directly: enables, IEA (6):
ATP6V1F ATP6V1G3 ATP6V1G2 ATP6V1B1 ATP6V1H ATP6V1G1

Genes annotated directly: contributes to, IBA | enables, IEA (5):
- ATP6V0A1 (ATPase H+ transporting V0 subunit a1)
- ATP6V0A2 (ATPase H+ transporting V0 subunit a2)
- ATP6V0A4 (ATPase H+ transporting V0 subunit a4)
- ATP6V0D2 (ATPase H+ transporting V0 subunit d2)
- ATP6V1D (ATPase H+ transporting V1 subunit D)

Complexes and other annotated entities (4):
- Vacuolar proton translocating ATPase complex, ATP6V0A1 variant: enables, NAS PMID:33065002
- Vacuolar proton translocating ATPase complex, ATP6V0A2 variant: enables, NAS PMID:33065002
- Vacuolar proton translocating ATPase complex, ATP6V0A3 variant: enables, NAS PMID:33065002
- Vacuolar proton translocating ATPase complex, ATP6V0A4 variant: enables, NAS PMID:33065002
